# CHAMP1 (chromosome alignment maintaining phosphoprotein 1)

Organism: Homo sapiens
Source: ChEA3 tissue library, fibroblast
Content: genes co-expressed with the factor in samples of this tissue

Co-expressed genes (300):
MAP4, SF1, DLST, ATP2A2, POLR2A, PRKACA, PAK2, TGOLN2, ANKRD52, PACS1, CASC3, HNRNPA3, SELENON, CTDNEP1, HNRNPUL2, DIAPH1, FUS, SRRM2, PABPC4, TMEM131, BCL9L, ATN1, GNB1, ATXN2L, TFDP1,
TAF15, SRCAP, GPR107, HNRNPUL2-BSCL2, YAP1, SKI, SF3A1, ARHGAP23, PCBP2, PPP3R1, LASP1, UBP1, TEAD1, PRRC2A, PATL1, SLC41A1, GANAB, PABPC1, SUPT6H, POM121C, CPSF7, HNRNPUL1, TMEM214, AP2B1, RERE,
CREB3L2, WIZ, ARHGDIA, WDR82, MARCHF4, PRR12, WASF2, PLAGL2, MTCL2, MED1, CCN1, DAG1, SEC16A, SMG7, TRRAP, TAB2, TIMP2, PTBP1, CDC42BPB, KDM2A, SLC9A1, CARM1, PXN, ACTN4, CLSTN1,
CMIP, TRAM2, CNOT3, MAP7D1, SMARCD1, ARHGEF7, GSK3B, POM121, MSN, MAPKAPK2, EIF4G1, MAML1, GLYR1, KIRREL1, CCNK, GNA12, NUP188, PRPF8, GSK3A, BRPF3, MAST2, CDK12, PEA15, PIP5K1A, MGRN1,
KHSRP, NLGN2, FAM120A, PPRC1, NCOR2, XPO7, VAV2, ACTR2, ERGIC1, PTPN21, ZDHHC5, TENT4A, ATP1A1, ZMIZ2, UBE2Z, PBX2, SLC16A2, PRKCSH, SLC7A1, KMT2D, PPARD, IQGAP1, ACIN1, SYMPK, SP1,
RIN3, PCGF2, CIZ1, NCOA5, CITED2, TFE3, NUP214, RAVER1, SZRD1, CHTF8, MEF2D, DLGAP4, PPP1R18, SAMD4B, CTNND1, PPP6R1, GNAI2, TTYH3, LARP1, SCAF4, MPRIP, TLN1, WNK1, DYNLL2, ZFAND3,
CCAR2, CAVIN1, NDST1, IGF2BP2, VCL, ZYX, HDGF, UBAP2L, HNRNPM, AP2A2, RP11-328J14.2, NFE2L1, APP, UGGT1, XPO6, EP300, MYOF, IPO7, SRRT, CBL, PLBD2, CREBBP, CTD-2017D15.1, CTD-2195M18.2, PLXNA3,
RIPOR1, RAPGEF1, OCRL, MDC1, SAFB, U2AF2, DROSHA, AMZ1, NACC1, PLEKHG2, STK39, HNRNPD, MYO9B, MYH9, ARID1A, ATP2B4, GYS1, MINK1, NUCLEOLIN, OXSR1, ZNF710, CTB-10G5.1, RAB5B, MIDN, VARS1,
ZNF592, EIF4G2, SYDE1, SCAF1, ZMIZ1, TNPO2, EXTL3, FLNC, ELF4, ALG1L12P, SNRNP200, RP11-766H1.1, TATDN2, GNAS, PCBP1, SERTAD2, ZDHHC8, LRRC59, PTPN12, NCKAP5L, HIRA, CIC, SYVN1, CRTC2, PTPN23,
ETS1, BACE1, BAG6, UBTF, RAB11FIP5, ERF, PIEZO1, RANGAP1, SRF, ZC3H7B, AIDA, CHERP, MBOAT7, ANPEP, PCNX3, CEP170B, CNTNAP1, DNMBP, RRBP1, CBX1, GALNT2, ZNF384, MARF1, WDR26, KMT2B,
ZNF865, DLG4, KHDRBS1, PDPK1, PICALM, KLF16, YWHAG, MLLT1, RGMB, MYO1C, NOMO1, ICMT, RPTOR, TEAD3, PHF13, PCMTD1P7, RNF145, CSNK1D, PPDPF, EHD2, FOXJ2, EIF4G3, HNRNPA2B1, UNC119B, NUS1,
FLNA, SRPRA, CDK5RAP2, LAMP1, LAMC1, UBE3C, APBB2, MLEC, RGP1, WBP11, BLTP2, DVL3, CLPTM1, TCF3, GCN1, INF2, EIF3A, PTMS, FKBP10, SYNGAP1, USP36, LOXL2, IQSEC1, ANKHD1-EIF4EBP3, FBRS
